Organism: Homo sapiens
Source: Human Phenotype Ontology gene annotations

Genes with this phenotype in their diseases (2):
- ALS2 (alsin Rho guanine nucleotide exchange factor ALS2): amyotrophic lateral sclerosis type 2, juvenile (OMIM:205100); juvenile primary lateral sclerosis (OMIM:606353)
- SCN4A (sodium voltage-gated channel alpha subunit 4): Myotonia fluctuans (ORPHA:99734, frequent)

Phenotype: Spasticity of facial muscles
Spasticity of one or more muscles innervated by the facial nerve.
Identifier: HP:0002491
Synonyms: Spasticity of the facial muscles
Parent terms: is a Abnormality of facial musculature; is a Spasticity
